# PC(20:2(11Z,14Z)/20:0)

Organism: Homo sapiens
Source: Harmonizome dataset HMDB Metabolites of Enzymes
Set type: metabolite
Association: protein-metabolite associations by manual literature curation
Measurement: association by literature curation

Genes (77):
- ATP10A (ATPase phospholipid transporting 10A (putative))
- BDH1 (3-hydroxybutyrate dehydrogenase 1)
- ATP10B (ATPase phospholipid transporting 10B (putative))
- PLA2G4B (phospholipase A2 group IVB)
- ATP9A (ATPase phospholipid transporting 9A)
- PCTP (phosphatidylcholine transfer protein)
- ATP11B (ATPase phospholipid transporting 11B (putative))
- PLA2G2D (phospholipase A2 group IID)
- SCGB1A1 (secretoglobin family 1A member 1)
- PLA2G2A (phospholipase A2 group IIA)
- PLSCR4 (phospholipid scramblase 4)
- PLD6 (phospholipase D family member 6)
- CEPT1 (choline/ethanolamine phosphotransferase 1)
- PLB1 (phospholipase B1)
- PLTP (phospholipid transfer protein)
- PLA2G3 (phospholipase A2 group III)
- PLA2G4D (phospholipase A2 group IVD)
- PNPLA6 (patatin like domain 6, lysophospholipase)
- LPCAT2 (lysophosphatidylcholine acyltransferase 2)
- PITPNM1 (phosphatidylinositol transfer protein membrane associated 1)
- LPCAT3 (lysophosphatidylcholine acyltransferase 3)
- PLD4 (phospholipase D family member 4)
- CHPT1 (choline phosphotransferase 1)
- PLA2G2E (phospholipase A2 group IIE)
- PLSCR1 (phospholipid scramblase 1)
- ATP8B1 (ATPase phospholipid transporting 8B1)
- LCAT (lecithin-cholesterol acyltransferase)
- PLD2 (phospholipase D2)
- PLSCR2 (phospholipid scramblase 2)
- PLD1 (phospholipase D1)
- PLA2G4F (phospholipase A2 group IVF)
- ATP11A (ATPase phospholipid transporting 11A)
- MOGAT2 (monoacylglycerol O-acyltransferase 2)
- PLA2G4A (phospholipase A2 group IVA)
- APOA5 (apolipoprotein A5)
- PLA2G12B (phospholipase A2 group XIIB)
- PLCD3 (phospholipase C delta 3)
- SGMS2 (sphingomyelin synthase 2)
- PLA2G1B (phospholipase A2 group IB)
- PITPNM3 (PITPNM family member 3)
- CHKA (choline kinase alpha)
- PITPNA (phosphatidylinositol transfer protein alpha)
- LPCAT1 (lysophosphatidylcholine acyltransferase 1)
- ATP8A2 (ATPase phospholipid transporting 8A2)
- PTDSS1 (phosphatidylserine synthase 1)
- ATP8B4 (ATPase phospholipid transporting 8B4 (putative))
- PLD3 (phospholipase D family member 3)
- PITPNB (phosphatidylinositol transfer protein beta)
- PEMT (phosphatidylethanolamine N-methyltransferase)
- SGMS1 (sphingomyelin synthase 1)
- PLA2G2C (phospholipase A2 group IIC)
- ATP10D (ATPase phospholipid transporting 10D (putative))
- PLSCR5 (phospholipid scramblase family member 5)
- PLA2G10 (phospholipase A2 group X)
- CLC (Charcot-Leyden crystal galectin)
- PLSCR3 (phospholipid scramblase 3)
- ATP8B2 (ATPase phospholipid transporting 8B2)
- ABCB4 (ATP binding cassette subfamily B member 4)
- ATP11C (ATPase phospholipid transporting 11C (ATP11C blood group))
- PLA2G4E (phospholipase A2 group IVE)
- LRAT (lecithin retinol acyltransferase)
- PCYT1B (phosphate cytidylyltransferase 1B, choline)
- PLA2G5 (phospholipase A2 group V)
- PEBP1 (phosphatidylethanolamine binding protein 1)
- LYPLA1 (lysophospholipase 1)
- PLA2G15 (phospholipase A2 group XV)
- ATP8A1 (ATPase phospholipid transporting 8A1)
- LYPLA2 (lysophospholipase 2)
- PLA2G12A (phospholipase A2 group XIIA)
- PLA2G4C (phospholipase A2 group IVC)
- ATP8B3 (ATPase phospholipid transporting 8B3)
- PLA2G2F (phospholipase A2 group IIF)
- ARFGAP1 (ARF GTPase activating protein 1)
- PEBP4 (phosphatidylethanolamine binding protein 4)
- PCYT1A (phosphate cytidylyltransferase 1A, choline)
- PITPNM2 (phosphatidylinositol transfer protein membrane associated 2)
- PLA2G6 (phospholipase A2 group VI)

Link: http://www.hmdb.ca/metabolites/HMDB08340
